transcription factor TFIIE complex
Xenopus laevis, Gene Ontology annotations

A transcription factor which in humans consists of a complex of two alpha and two beta chains. Recruits TFIIH to the initiation complex and helps activate both RNA polymerase II and TFIIH.

Identifier: GO:0005673
Parent terms: is a RNA polymerase II transcription regulator complex; part of RNA polymerase II, holoenzyme
Aspect: cellular component
Evidence codes: IEA electronic annotation

Genes annotated directly (1):
- gtf2e2.L (general transcription factor IIE subunit 2 L homeolog): part of, IEA
